Gene list: Entorhinal area, medial part, dorsal zone, layer 2
Species: Mus musculus (genes given as human orthologs)
Database: Harmonizome dataset Allen Brain Atlas Adult Mouse Brain Tissue Gene Expression Profiles
Set type: tissue
Association: gene-tissue associations by differential expression of gene across tissues
Measurement: gene expression by in situ hybridization

High expression (700):
CPE, IDH3A, MDP1, TMEM255B, GALNT18, DPPA2, PDE4A, EXOC3L1, TCEAL6, CD44, MDH1, GNPDA1, ERGIC1, LHX2, ATP5IF1, SLC25A36, IL1RAPL2, DCC, GRM2, PPP4R3B, EPHA5, GJB2, SATB1, MYL6, MAP2K4,
KIF23, CEP170B, RSPO2, METRNL, EFTUD2, CD2BP2, TOPORS, PSMD2, FDX1, BNIP3L, CDRT4, THOC3, PLXDC2, PIM2, FBXL5, NDEL1, DSC3, COPZ2, TMEM38A, RBFOX2, TENM4, RARG, DIS3L2, TMEM44, STAG1,
ZAR1, HTR1A, ANXA7, TCF4, PTH2R, SELENOT, RSL24D1, PIGW, IGFBPL1, CPT1C, TRPC5, GORASP1, P4HB, MOAP1, DRP2, PLA2G15, XPOT, PJA2, HSD17B6, SUPT5H, PLCH1, MYOCD, TRPV6, SBDS, TMEFF1,
CDC25B, TAFA2, FEZ1, MDFIC, EPHA3, MUCL3, MYCT1, SLC35A1, ZDHHC5, ARSB, TAF9, GTF3C1, PSMD3, NR4A2, PPP2CA, CDH2, LIMA1, NLGN2, MVP, FIMP1, HIGD2A, MUS81, MEGF8, RTF2, MRTO4,
MED30, SCN2A, PHYHIP, RGS18, LARP1, SLC26A4, MAN2B1, PRPF38A, DIABLO, GMIP, CENPT, ROGDI, IFT38, SLC8A1, CNBD2, HOOK2, KLF5, PAICS, TOB1, XRCC6, GTF2F1, MPDU1, HMCES, UIMC1, AFDN,
ANAPC16, H2AC25, SH3BP2, ADGRA3, MTMR7, SFXN3, API5, DPM2, FOXD3, SNRNP27, RCSD1, LRRD1, CPNE6, MYH14, CSRNP2, RPH3AL, PSMD11, MRPL55, EXOSC2, PPM1L, FEM1A, GPRASP1, FNDC3A, ABCA8, VIPR1,
LARS1, ACOT1, GEMIN8, CNTNAP3, ARL8A, CCNY, HS6ST3, PLCXD3, OLA1, MTFP1, CTBP1, EEF1A1, ARL6IP5, LUC7L3, PRLHR, TRPS1, EIF2AK4, PPP2CB, SEC16A, ZNF236, ABCA6, SLAMF6, RNF207, LLGL2, NAA15,
ZNF239, MRPS31, PAF1, C12orf57, SLC31A2, AK1, EXOSC6, SIRT3, RMDN1, CTSG, FLRT3, BMP4, ADCY8, POLR1E, MACROD2, TIPE3, NFKBID, DMAC2, C11orf58, VTA1, COA5, XPO7, TOR1AIP1, ARID4B, HSD17B10,
CYP8B1, POLR2C, CLCN2, CDH10, PRKRIP1, NXNL1, ASGR1, CCDC146, CEMIP, NICN1, PCTP, CD300LF, SAMD7, CEACAM1, SLC6A7, SYNGR3, TIMM17B, BRD9, NOTUM, CREB3, NACC1, SKAP2, BOP1, TPPP, PBX2,
RNF10, RUSC2, SAA1, SPRY1, SLAMF1, BNIP3, LMBRD1, FXYD7, CACNB4, DCAF7, NT5M, MTMR9, DR1, SLC16A12, SRGAP3, TEX13A, PFKM, PXMP2, HHIPL2, RDH10, PGGT1B, RASAL1, CCNB3, BIK, EIF3H,
ESPNL, WDSUB1, PCDHB5, TNPO3, PXDN, MYBBP1A, NCOA2, FERD3L, UBXN2B, SPTLC1, CFAP52, PCNX4, CTDSP2, GYPC, GSG1L, C1orf116, HCAR1, TIMM8B, SWI5, MAFF, CFAP53, ENOPH1, ALDH1L2, KANSL1, GPCPD1,
PREP, DPEP3, ILF2, GDF5, ZNF729, SLC3A2, ABCB7, SLC1A2, EMC2, VPS26A, TSPAN13, RNASE12, CBX3, ZBTB16, SRP14, ZBTB38, CHMP1A, PTPRK, WFDC1, PIK3R5, SPRR1A, POLA2, UBIAD1, GSK3B, IRX6,
ADCK1, GOT2, CENPB, APLN, TVP23B, GABRA5, DOK5, PPP1R15B, ATP10A, UCHL5, WFS1, PCDHB12, UBE2Q1, LTF, PTRH2, NECAB1, NEDD8, ESS2, FAM241B, SEC22A, MYH11, ARFGAP3, SBF1, UBE2L6, LOXL2,
CHRD, SLC4A10, SLC52A2, FBXL6, MACO1, DDX42, LAMA3, SLMAP, RRP12, MDGA1, BCL2L2, ZMAT2, MPP2, RBM15B, EIF3G, NTSR1, SKIC3, AREL1, USH1C, PRKAG2, MRPL57, ANKK1, CPA6, CAMK2D, TRAPPC6B,
SPNS2, NOAZFP, TBCE, PGAM5, ST3GAL1, BNIP1, DCT, TMEM177, FGFR1OP2, IL2RB, CASP4, DNASE2B, PRKCZ, NLRP6, TBC1D10B, HELB, CHEK1, E2F4, NEUROD6, OTOL1, CRNKL1, ADGRF2P, NAA20, FBXL3, TMEM98,
WDR18, ATAD1, ADGRG2, PDK1, EMC4, SCG5, GAB3, MED24, GALNT11, TPM3, NAA16, POMK, SH3PXD2B, PTPRN2, ITGB3BP, ATP5PD, FAM149B1, KLHL12, ACKR5, DNM1L, ATG10, AKT3, CENATAC, C1QTNF7, AMBN,
REX1BD, ARHGEF16, FBF1, PSPH, FSTL4, GAPDHS, ARFIP2, MSR1, EPHA6, LRRTM1, PGM2L1, USP10, POU5F1, PCDHA12, NCAM2, NUB1, YPEL1, CUX2, SPATA19, DPCD, ARL11, TMC6, NUCKS1, GPR61, CBLN3,
IRAK4, CCNG1, FETUB, TRIM23, CASP7, AGBL4, PCK2, ADGRA2, RXFP1, ZNF319, DHDH, CMBL, CLDN18, QPCT, PRSS16, UNC13B, ADGRB3, HPS4, HOXD1, RNF185, PLD3, SLC38A7, MBTPS2, PTN, MRAS,
SLC17A5, CD7, AKAP11, SPPL3, SLC25A44, BARX2, IL27, WARS1, TRIM3, AGGF1, LNX2, TERF2, TRPT1, P4HA2, ANKZF1, KDELR1, VASH1, SINHCAF, VMO1, MRPL36, PRKD2, POU2AF3, ALAS1, TBC1D24, RXRB,
SSX2IP, SP7, TP53I11, MIXL1, PODNL1, SCO1, CLDN6, TAX1BP3, DIO3, TMEM144, PRDX2, DTD2, DENND1A, SHMT1, PTPDC1, DTNB, SIGLEC10, LRRC56, PPP1R1A, MYBPC3, CCL4, ANKRD10, CCDC83, PRSS22, TMEM9B,
SLC26A2, GATA3, TEX264, USP15, PACS1, EDAR, GAL3ST4, PPP1R3B, VCPIP1, DPF2, XXYLT1, GARS1, CCDC148, DTYMK, FLJ22184, ONECUT2, GPD2, PLEKHF2, CLDN1, EPS8L3, KIF15, TMOD4, GCC2, EFR3A, AFG3L2,
YJU2, FYB2, RPUSD1, SLC34A3, PPP3CB, COX4I2, MATK, LHFPL1, TENT2, LIM2, FAM135A, KNG1, MPG, BIRC6, PSAP, HNRNPC, TGFB3, ATP6V1C1, CKAP2, TMEM245, IL16, FABP5, SNX12, EEIG1, ST3GAL5,
CA1, EXPH5, OXR1, PGM2, ZER1, VEZF1, TCEAL5, DNAJB12, SUGCT, SEPHS2, NCEH1, SLC10A7, TSPOAP1, TBC1D7, NTNG2, ARGLU1, CFAP119, KHDRBS2, BMAL1, ZFP64, CBLN4, CDC37, AP3M1, SCNN1A, ZP2,
SLC36A2, CCN3, SPATC1, HS6ST1, GNPNAT1, ADCK2, ZDHHC7, MAP2K1, FN1, CHCT1, L3MBTL1, LAMC1, SYBU, RUNDC3B, C15orf61, BFAR, MAMSTR, PCF11, PLA2G2D, VIP, DCN, ARF1, RB1, HDAC5, MAD2L1BP,
RAB7A, EFNA2, BBLN, NOL10, DKC1, ANKRD46, L2HGDH, AZGP1, NFATC4, OSBPL10, CCNI, NUP62, ODAPH, CLP1, ABHD6, TMEM68, SFRP5, FGF7, SOX6, ELOA, MPV17, IL2RG, POLE, MYADM, SIKE1,
MEX3D, MESP2, LOC102723545, ENY2, SOBP, CEP55, TAOK1, MTCL3, DNAJC28, SIK2, CCDC22, SLC25A45, REXO2, LGALS4, CLEC11A, SSTR1, A1CF, PRNP, ATG4C, PCBD2, GRB7, ADCY3, SLC25A16, CBY3, DUSP4,
JAG2, NOP2, RGS3, TMEM100, MKLN1, CLDN17, CSF3R, CDK5, NEK8, ATP6V1E1, SPC24, KIFBP, CLEC4F, CERCAM, CSMD1, REEP2, MRPL37, APOM, SGTB, DSN1, FAM90A1, BCLAF1, DENND4A, SPHKAP, MMP3,
CHCHD6, CIP2A, MRPL27, TPD52, PI4KA, MICU2, WDR13, PCLAF, SLC27A1, CAD, PIGA, GMPR2, YWHAG, DUS1L, SERPINB4, SERTM1, MDM4, RTEL1, RHBDD3, ZBTB17, PODN, NAA50, WNT8A, VMAC, RBFA

Low expression (826):
BMX, GPR183, PLIN3, ERICH1, CACNA1C, FCAMR, TEX46, KLF1, DYNLT2B, PAIP2, TAFA4, SKP1, ENPP4, TXNDC8, ZPBP, EFHC2, SRR, MAPT, SAT1, UTS2, ZSCAN10, PRC1, ISCU, ANKFN1, JAK3,
TRMU, CCL11, PM20D2, MMEL1, ITGAV, NAV1, NRIP2, OSBPL5, DYNC1H1, ARHGEF1, DIAPH3, SRPK3, SLC30A9, PPP1R27, PRCC, CLCF1, GLYAT, MRPL1, TRNT1, GIP, MOSMO, FAM151B, MUSK, CAT, PARN,
PARP12, NANOS1, ALMS1, RPL13A, PLOD1, OR2AG1, CACUL1, SHANK2, B4GALNT2, ZNF276, ZNF23, NENF, FBXO24, SOS2, SAR1B, FRS3, TPMT, ATRAID, RTRAF, DDX19B, RSPO1, NOXRED1, SPATA33, ZSCAN12, TBX2,
TPRG1L, ZNF385A, CCDC110, C14orf119, OR2B11, HAPLN2, PHF2, USP39, PAPSS1, PGK1, DRAXIN, TMOD1, PPM1N, NPHS1, SRSF1, C11orf65, GLB1L, NOG, BEGAIN, SNX29, CHRNA3, CASR, PCYOX1L, LMF1, TSR2,
FAM193A, GABRR1, UPK3BL1, PKNOX1, RNMT, TM2D2, RRM2B, RPL14, PDE7A, BCL2L1, SCG2, ZSWIM5, TDRD1, RPL24, PSMG2, PPY, ATP5PB, ARHGAP21, ZNF3, SPESP1, TEDDM1, UBR3, SPTSSA, OR6F1, KANK3,
EIF4G1, KLHL29, ARRDC5, LYPD5, PIK3CG, PDHB, DRD5, FGF8, TMEM231, MAPK15, NLRC5, GML, RBM5, RSPH4A, TMEM250, NRG3, LPIN1, PARVB, WDR38, HUWE1, PFDN5, RASSF8, RUFY2, BMF, RNF103,
CLPTM1, RHOB, ACYP2, SUFU, SLC30A10, FST, CDIN1, SERTAD4, CYTH2, SPEM1, STOML2, TOP2A, LOC100505767, LOC100132146, FRYL, ITGA9, ZYG11A, NDC80, SLC29A2, SPAG7, SIK3, RIC8B, CEP164, ACTR1A, EN1,
SLC35A3, PROM1, ADAMTS1, EVX1, SRP72, CLK1, RUSF1, TSSK4, MYOM2, ACRV1, FAM114A2, SIGLEC8, CD14, AKAP7, MRPL41, DNAI7, ADGB, C6orf163, NHERF2, UQCRC2, PITX1, SMG7, TCHP, MAP7, RASL11A,
ASB9, COX19, PADI2, ZNRF4, PLEKHH2, POSTN, NEURL3, FAU, NFATC2, LOC100129924, PNN, TMF1, PER3, TRPM7, FCGR2A, ASB1, RGCC, TPCN2, TOM1L2, TAPBP, CAP1, CDCA8, BOLL, MRPS15, FHIP2A,
INKA1, DNAH1, MRPL19, PKN2, CLDN23, PTBP2, ITPKB, ZNF205, RPL4, OASL, METTL27, SNRNP48, CLOCK, ERMP1, CD82, RCAN2, EIF2AK2, PIKFYVE, PGRMC2, RIIAD1, ATR, PNMA8B, HFM1, SIGIRR, USP6NL,
PPP4R1, ZNF454, RORC, RNF152, ZBTB12, KIZ, DTD1, OR13G1, ZFP30, CFAP54, KPNA7, PLCD4, PRRC2C, RPL8, PFN3, TJP3, HNRNPR, DNAJC5B, SLC1A7, SSRP1, TRIP4, IMP3, LY86, SPRYD7, THADA,
PCGF6, KAT2B, TJP1, SORL1, UBE2Z, GEN1, ADAM32, SIPA1L2, KCND1, KCTD10, SARS1, SLC4A9, SMAD9, SV2A, ITGB1, DRD2, ATXN2, BCAR1, PHB1, LRCOL1, RUFY1, UBE2O, KANK1, SLC25A25, GABRQ,
KLC1, PPFIBP1, PLIN4, LRP2BP, GEM, KLHL1, TCP11X2, TMX3, WDR35, PMEL, SOX10, MTOR, PEX6, SRPK1, KRT76, RECQL5, PHLPP2, SEPTIN4, CNTRL, LRRC3C, CTIF, PLA2G1B, PHLPP1, MYH10, HADHA,
PHACTR3, PAPLN, PHACTR4, ADAMTS10, SFPQ, PLD5, PSMB11, CHCHD2, CPSF1, TGDS, RSAD1, FAM234B, UBTF, GTF2IRD1, TOP1, STRAP, DCUN1D4, C1QL4, FKBP15, ZNF692, ZFHX3, ZFP1, GOLGB1, RUNDC1, NALF1,
IL1B, SLC38A5, EIF4A2, CDHR3, NOL7, LRP1B, PDCD6IP, ZMYM3, COX4I1, SLC35F2, RAB3GAP2, NUP153, SLC24A5, RAB32, FGGY, SCN10A, TMEM196, FAM209B, MYRFL, VWF, BANK1, GTF3C6, PPT2, THNSL1, STAG2,
ADAMTSL4, GABRG1, LENG9, AMOTL1, WDR26, DYNC2H1, PRDX5, RALGAPA2, PLEKHG4, TSPAN7, NDUFAF8, RAB8A, GPAT3, SLC5A8, CLCN1, TOP1MT, FAM169A, SENP5, POLA1, PUF60, BBC3, NFYC, ATG9B, ST6GALNAC4, LPCAT1,
RACK1, MRFAP1, SUB1, KLHL32, AGO2, LRATD2, COL11A2, SLCO4C1, LONP2, MBNL1, WDFY4, NOVA1, ANAPC5, TUBGCP3, PLAAT1, FCN1, MSANTD3, KCNE3, PAPPA2, SNX14, KIDINS220, LINGO4, MESD, IST1, MAP6D1,
CLEC14A, LIN7C, IFI35, FAR1, MYO1D, VPS4B, PNMA3, ITPK1, ARL6IP1, MAGEE1, MST1, ATRX, TIFA, GALNT12, NDUFA2, TBK1, CHORDC1, NUP210L, SCRN2, SHLD2, PRIM1, STX2, FKBP9, LMO7, MAB21L4,
SLC27A4, EYA3, MTMR2, CRYGD, CHMP1B, RNF7, ZC4H2, PPP1R3F, RAB11A, NFATC3, KMT5A, HABP4, GLP1R, ADAMTS3, KBTBD11, ADCYAP1, RPS14, CFAP95, ARL3, C1orf162, GNB3, RLIM, SOS1, GP2, SYK,
NHLRC2, GPRIN2, RIT1, ABHD4, CXorf66, CHAT, SLC10A5, BCL2, KAT7, NXF1, CEBPG, LIPT1, SNAPIN, DCLRE1B, IGSF5, SYF2, DDC, RDH16, IL40, C4orf36, SNX3, BPNT2, HR, CPSF2, RTL8C,
CHD4, KLK6, CLCN3, MTO1, NFASC, CENPP, RPL7A, ATP11C, GRIK4, VAC14, PRPSAP2, HSPA5, TSPYL4, DAZAP2, CAPN5, UGT8, PBDC1, ZNF605, RAB31, VWA8, GNAI3, STX7, POLG2, TBXA2R, DDRGK1,
DNAAF19, SHLD1, MOK, MAPRE3, BEST1, SLC5A12, TMEM106B, ACACB, TXN2, IBSP, CHIC2, TMX4, RAD50, SLC44A2, PTGDR2, CAV3, ZNF462, TEX56P, BTBD1, TIMM29, ETHE1, CYCS, SPOP, CD48, ANO10,
TLL2, IDH1, SLC25A34, ABCD3, BIRC3, ZDHHC22, ARL10, MYL12B, OR7A17, SETD1A, DNAH12, LRR1, MMP7, PTX4, UBAP2, ATP1B3, FAM228A, ZNF726, SUPT3H, MTAP, FDPS, OSER1, GMNN, ASH1L, NPEPL1,
TMBIM1, DNAJC18, PLCB4, NUP93, ATG5, ITGA5, TLCD2, RPS17, PGPEP1L, SEMA6A, MARCHF8, ADGRF4, SLC39A13, ZNF558, TSHB, HMX1, RPL6, OR6S1, MCMDC2, NT5C1A, KIF9, CDR2, CFAP300, SNRPA1, RNF133,
PPP6R3, MEIOB, CIB3, GSTZ1, SCRT2, RAB21, PON3, FTMT, WIPI2, TPD52L2, RAG2, B3GNT1, GPX2, NFKB2, GGA2, CRELD2, CST8, ASPNAT, EPAS1, IL4I1, CHPF, NIPBL, MKNK1, GSTCD, SMIM14,
LRRC20, SHOX2, PIK3R4, ZHX1, ITGAL, LDAH, PLP2, MAGI2, CAPZB, SALL4, PXYLP1, ARRB2, OSTC, SPATS1, CMTM2, PLEKHS1, PHF6, CPSF3, LRRC8C, GMEB2, FGF18, ZSCAN5B, PRSS21, ANGPTL6, RAP2C,
ADAMTS16, FOXO3, DHRS3, ACLY, MKRN2OS, ZNF579, ACVR2B, LSAMP, GREB1, AFAP1L1, BCAS2, ZNF12, ANTKMT, XKR6, LGI3, PIGL, ADAMTS5, MRGPRX2, PHOX2B, CELSR3, ACTR10, ACSL5, RAB3GAP1, ENPP6, RPL5,
VMP1, CTSW, ARHGAP36, TOMM20, CTNNAL1, CLCA4, DAAM1, CPNE8, UVSSA, RND2, PLA2G12A, OSTM1, TSPAN11, UBA3, UTP11, CNTN6, OTOS, GK2, AKNA, MYO18A, HIRIP3, CLEC10A, MYBL1, MON1B, FCHSD1,
ZNF444, RAD51C, HDAC6, RGS5, HEPACAM2, SYTL5, VDR, COPS3, NRG2, MYCBPAP, CLDN12, SCRIB, CDK11A, CCNL1, NFATC1, FAM3B, ASXL2, C9orf72, LRRC27, CFAP126, CCDC185, DDR1, TNFAIP6, DNMT3B, ARHGAP23,
GPRASP3, P2RY14, SNUPN, TRAPPC11, ZDHHC9, FMO3, LIMS2, TEDC1, UFC1, DUSP7, HARS2, ATG16L2, NOL4L, LOC101929469, ZFHX4, TCIRG1, PYROXD2, PRDX4, ODAM, HOGA1, UBE3D, OSBPL2, ZSWIM9, VPS13B, COL4A2,
ESPL1, PGGHG, STXBP3, PPHLN1, VHL, TATDN3, IQCJ, TMEM215, PSAT1, RASSF9, DNM2, YTHDC1, ZRANB1, TMC4, ARHGEF15, C6orf118, RC3H1, CREBZF, DNMT1, DCP1B, NDUFAF7, GNL2, COL13A1, FANCI, AMTN,
F11, LIPT2, HGS, FXR1, PSMD6, AMY2B, FRMD8, LIPH, PDYN, LCN9, ENTPD2, RUSC1, USP9X, DHRS13, PCDH11X, DNAJC6, RBBP6, NOX1, MRAP2, TMEM258, ZCCHC17, CUL4A, SARNP, CHMP4C, APEH,
OAZ1, ZBTB21, CACNG4, CACNA2D4, RAB5A, IL36A, C1orf174, FASTKD3, FAM81B, LYRM4, RNF145, DYDC2, GUCD1, MAP4K5, WNT4, FRMPD4, LRIF1, ZNF507, VCPKMT, KCNJ14, CLUH, EIF5, PKHD1L1, SLIRP, EFCC1,
TREX2
